Gene list: AMO1 HAEMATOPOIETIC AND LYMPHOID TISSUE
Species: Homo sapiens
Database: Enrichr library Cancer Cell Line Encyclopedia
Set type: genes highly expressed in a cancer cell line relative to other lines
Resource: https://portals.broadinstitute.org/ccle/home

Genes (198):
ADAM22, ALDH1L2, ALG9, AMPD1, ANKRD34A, AOC3, ARHGAP30, ARNT, ATF6, ATP8B2, B4GALT3, BCL2, BEST4, BMP8A, BMP8B, BTG4, BTN2A2, CALHM1, CASP10, CBY2, CCDC110, CCR10, CD28, CD4, CD48,
CERS2, CFAP68, CHST4, CLEC2D, CLEC2L, CNOT6L, CPEB3, CPSF3, CTAG2, DCC, DDN, DDX1, DENND6B, DERL3, DLAT, E2F2, ELL, ENSA, ERN1, FAM90A1, FCRL5, FDX1, FDXACB1, FES, GABRG2,
GABRR2, GEN1, GNG7, GOLPH3L, GPR15, GPR63, GPRC5D, GRK6, GRM3, GTPBP3, HAX1, HBS1L, HLA-DQA1, HYCC2, IGHV3-23, IGKC, IKZF3, IL12A, IL16, IRF4, ITGB1BP1, JAK3, JCHAIN, JSRP1, KCNA10,
KCNA3, KHDC3L, KLF2, KLHL6, KRT77, LAX1, LCT, LDLRAP1, LILRB1, LILRB4, LIMD1, LINC00528, LINC00852, LINC02145, LINC02909, LOC100130872, LOC100287598, LOC100505518, LOC100505760, LOC100506651, LOC100506831, LOC100507495, LOC170425, LOC284749, LOC646762,
LRTM3, LTF, LY9, MAGEB1, MAN1A1, MANEA, MCL1, MDM2, MEF2D, MGAT3, MGC13053, MGC14436, MIR497HG, MLC1, MRPL44, MSR1, MTRR, MZB1, NBAS, NFXL1, NLRP1, NLRP11, NLRP5, ODAD4, OR5V1,
PAQR6, PCA3, PDP2, PEX11B, PI4KB, PIGM, PIH1D2, PIK3CG, PIM2, PKHD1, PLAAT2, PLEKHH3, POLR3C, POU2AF1, PPARGC1A, PPP2R1B, PRCC, PRDM1, PRKAG3, PRUNE1, RAB36, RAB37, RASGRP3, RBM26-AS1, RHEBL1,
RNF115, SAGE1, SCN4A, SDC1, SEL1L, SELPLG, SERPINF1, SETDB1, SH2B2, SHISAL2A, SIK2, SLAMF7, SLC23A1, SLC2A5, SLC6A9, SLCO5A1, SMC6, SOHLH1, SPACA3, SPRR2A, SRRM5, STS, STX11, SUB1, TARS2,
TEC, TENT5C, TERT, TLR7, TMEM18, TNFRSF17, TP53INP1, TPO, TRAV22, TRIB1, TRPC4, TTC32, TUBBP5, TXK, TXNDC11, UBE2G1, UCK2, UNC13C, WDR35, WNT10B, ZBP1, ZBTB32, ZC2HC1B
